ERCC4
Homo sapiens, Harmonizome dataset NURSA Protein-Protein Interactions

excision repair cross-complementation group 4. The protein encoded by this gene forms a complex with ERCC1 and is involved in the 5' incision made during nucleotide excision repair. This complex is a structure specific DNA repair endonuclease that interacts with EME1. Defects in this gene are a cause of xeroderma pigmentosum complementation group F (XP-F), or xeroderma pigmentosum VI (XP6).[provided by RefSeq, Mar 2009] (NCBI Entrez Gene Database, 2072)

Link: http://www.ncbi.nlm.nih.gov/gene/2072
Set type: interacting protein
Association: protein-protein associations by co-occurrence of proteins in complexes recovered using IP-MS
Measurement: protein complex by immuno-precipitation followed by mass spectrometry

Genes (1):
SLX4
